Organism: Bos taurus
Source: Gene Ontology annotations
Aspect: biological process
Evidence codes: IEA electronic annotation; ISS sequence or structural similarity

Genes annotated directly (2):
- CDKN1A (cyclin dependent kinase inhibitor 1A): involved in, IEA
- CDKN2B (cyclin dependent kinase inhibitor 2B): involved in, ISS

GO term: cellular response to cell-matrix adhesion
Any process that results in a change in state or activity of a cell (in terms of movement, secretion, enzyme production, gene expression, etc.) as a result of cell-matrix adhesion.
Identifier: GO:0071460
Parent terms: is a cellular response to stimulus
